Paget disease of bone familial
Homo sapiens, Enrichr library Rare Diseases GeneRIF Gene Lists

Set type: genes associated with a disease
Resource: https://www.ncbi.nlm.nih.gov/gene/about-generif

Genes (30):
- TAF12 (TATA-box binding protein associated factor 12)
- ATF7 (activating transcription factor 7)
- FKBP5 (FKBP prolyl isomerase 5)
- HSPA8 (heat shock protein family A (Hsp70) member 8)
- ZNF687 (zinc finger protein 687)
- NLRP3 (NLR family pyrin domain containing 3)
- TARDBP (TAR DNA binding protein)
- HNRNPA1 (heterogeneous nuclear ribonucleoprotein A1)
- CAV1 (caveolin 1)
- CTHRC1 (collagen triple helix repeat containing 1)
- METTL22 (methyltransferase 22, Kin17 lysine)
- HSPA1A (heat shock protein family A (Hsp70) member 1A)
- ASPSCR1 (ASPSCR1 tether for SLC2A4, UBX domain containing)
- OPTN (optineurin)
- GNE (glucosamine (UDP-N-acetyl)-2-epimerase/N-acetylmannosamine kinase)
- VCPKMT (valosin containing protein lysine methyltransferase)
- TNFRSF11A (TNF receptor superfamily member 11a)
- LOC643387
- METTL21A (methyltransferase 21A, HSPA lysine)
- DCSTAMP (dendrocyte expressed seven transmembrane protein)
- TNFRSF11B (TNF receptor superfamily member 11b)
- HNRNPA2B1 (heterogeneous nuclear ribonucleoprotein A2/B1)
- KIN (Kin17 DNA and RNA binding protein)
- HSPA5 (heat shock protein family A (Hsp70) member 5)
- ANKRD13A (ankyrin repeat domain 13A)
- HSPA1B (heat shock protein family A (Hsp70) member 1B)
- VCP (valosin containing protein)
- HNRNPA3 (heterogeneous nuclear ribonucleoprotein A3)
- C9orf72 (C9orf72-SMCR8 complex subunit)
- SQSTM1 (sequestosome 1)
